DDX39A (Homo sapiens): relations recorded in curated interaction databases (part 1 of 2)

DDX39A interacts with ABCA17P (BioGRID) [PMID 32393512]; ABCB4 (BioGRID) [PMID 32393512]; ABHD6 (BioGRID) [PMID 32393512]; ABTB1 (BioGRID) [PMID 32393512]; ACADSB (BioGRID) [PMID 32393512]; ACCS (BioGRID) [PMID 32393512]; ACHE (BioGRID) [PMID 32393512]; ACOT12 (BioGRID) [PMID 32393512]; ACOT8 (BioGRID) [PMID 32393512]; ACOX3 (BioGRID) [PMID 32393512]; ACP4 (BioGRID) [PMID 32393512]; ACRV1 (BioGRID) [PMID 32393512]; ACSBG2 (BioGRID) [PMID 32393512]; ACTB (BioGRID) [PMID 35831314]; ACYP2 (BioGRID) [PMID 32393512]; ADAL (BioGRID) [PMID 32393512]; ADAMTS20 (BioGRID) [PMID 32393512]; ADAMTS6 (BioGRID) [PMID 32393512]; ADAP1 (BioGRID) [PMID 32393512]; ADAT3 (BioGRID) [PMID 32393512]; ADM (BioGRID) [PMID 32393512]; ADM5 (BioGRID) [PMID 32393512]; ADORA2B (BioGRID) [PMID 32393512]; AFAP1L2 (BioGRID) [PMID 32393512]; AFG1L (BioGRID) [PMID 32393512].
DDX39A interacts with AGBL3 (BioGRID) [PMID 32393512]; AGO1 (IntAct/BioGRID) [PMID 17932509]; AGO2 (IntAct/BioGRID) [PMID 17932509]; AGR2 (BioGRID) [PMID 30575818]; AHDC1 (BioGRID) [PMID 32393512]; AHSA1 (BioGRID) [PMID 22863883, 26344197]; AIM2 (IntAct/BioGRID) [PMID 25665578]; AK4P1 (BioGRID) [PMID 32393512]; AK5 (BioGRID) [PMID 32393512]; AKIP1 (BioGRID) [PMID 32393512]; AKR7L (BioGRID) [PMID 32393512]; ALDH8A1 (BioGRID) [PMID 32393512]; ALG9 (BioGRID) [PMID 32393512]; ALYREF (BIND/BioGRID) [PMID 15047853, 17196963]; AMER2 (BioGRID) [PMID 32393512]; AMIGO1 (BioGRID) [PMID 32393512]; ANAPC11 (BioGRID) [PMID 32393512]; ANG (IntAct) [PMID 28777577]; ANGEL2 (BioGRID) [PMID 32393512]; ANGPTL3 (BioGRID) [PMID 32393512]; ANGPTL4 (BioGRID) [PMID 32393512]; ANKRD20A5P (BioGRID) [PMID 32393512]; ANKRD34B (BioGRID) [PMID 32393512]; ANO5 (BioGRID) [PMID 32393512]; ANXA1 (BioGRID) [PMID 32393512].
DDX39A interacts with AP4M1 (BioGRID) [PMID 32393512]; API5 (BioGRID) [PMID 26344197, 27684187, 35831314]; APLP1 (BioGRID) [PMID 32393512]; APOL2 (BioGRID) [PMID 32393512]; AQP3 (BioGRID) [PMID 32393512]; AQP7 (BioGRID) [PMID 32393512]; ARC (BioGRID) [PMID 32393512]; ARFGEF1 (BioGRID) [PMID 32393512]; ARHGAP19 (BioGRID) [PMID 32203420]; ARHGAP23 (BioGRID) [PMID 32393512]; ARHGEF37 (BioGRID) [PMID 32393512]; ARL17A (BioGRID) [PMID 32393512]; ARL17B (BioGRID) [PMID 32393512]; ARL8B (BioGRID) [PMID 32393512]; ARMC12 (BioGRID) [PMID 30026490]; ARMC3 (BioGRID) [PMID 32393512]; ARMC7 (BioGRID) [PMID 32393512]; ARMCX5 (BioGRID) [PMID 32393512]; ARPC1B (BioGRID) [PMID 32393512]; ARSK (BioGRID) [PMID 32393512]; ASIC4 (BioGRID) [PMID 32393512]; ATF5 (BioGRID) [PMID 32393512]; ATG101 (BioGRID) [PMID 32393512]; ATG16L1 (BioGRID) [PMID 30196744]; ATOX1 (BioGRID) [PMID 32393512].
DDX39A interacts with ATP2A1 (BioGRID) [PMID 32393512]; ATP6V0E1 (BioGRID) [PMID 32393512]; ATP6V1B2 (BioGRID) [PMID 32393512]; ATP8B1 (BioGRID) [PMID 32393512]; ATPAF1 (BioGRID) [PMID 32393512]; ATXN3 (BioGRID) [PMID 29111377]; AUH (BioGRID) [PMID 32393512]; AXL (IntAct/BioGRID) [PMID 35384245]; B3GNT5 (BioGRID) [PMID 32393512]; BABAM1 (IntAct/BioGRID) [PMID 19615732]; BAG1 (BioGRID) [PMID 34428256]; BAIAP3 (BioGRID) [PMID 32393512]; BBS12 (BioGRID) [PMID 32393512]; BBS5 (BioGRID) [PMID 32393512]; BBS7 (BioGRID) [PMID 26186194]; BCDIN3D (BioGRID) [PMID 32393512]; BCL11B (BioGRID) [PMID 32393512]; BCL2 (BioGRID) [PMID 32393512]; BCL2L1 (BioGRID) [PMID 32393512]; BEND3 (BioGRID) [PMID 32393512]; BET1 (BioGRID) [PMID 32393512]; BICRAL (BioGRID) [PMID 32393512]; BMP6 (BioGRID) [PMID 32393512]; BMP8A (BioGRID) [PMID 32393512]; BRCA1 (BioGRID) [PMID 25184681].
DDX39A interacts with BRI3 (BioGRID) [PMID 32393512]; BRICD5 (BioGRID) [PMID 32393512]; BRME1 (BioGRID) [PMID 32393512]; BTBD18 (BioGRID) [PMID 32393512]; C10orf95 (BioGRID) [PMID 32393512]; C11orf96 (BioGRID) [PMID 32393512]; C1QBP (BioGRID) [PMID 35831314]; C1orf167 (BioGRID) [PMID 32393512]; C1orf174 (BioGRID) [PMID 32393512]; C21orf91 (BioGRID) [PMID 32393512]; C2orf88 (BioGRID) [PMID 32393512]; C3orf18 (BioGRID) [PMID 32393512]; C4orf33 (BioGRID) [PMID 32393512]; C6orf141 (BioGRID) [PMID 32393512]; C8orf44 (BioGRID) [PMID 32393512]; C8orf76 (BioGRID) [PMID 32393512]; CA13 (BioGRID) [PMID 32393512]; CABLES2 (BioGRID) [PMID 32393512]; CACNA2D1 (BioGRID) [PMID 32393512]; CADM2 (BioGRID) [PMID 32393512]; CAMK2D (BioGRID) [PMID 32393512]; CAMK2N1 (BioGRID) [PMID 32393512]; CAPS (BioGRID) [PMID 32393512]; CASP10 (BioGRID) [PMID 32393512]; CASP16P (BioGRID) [PMID 32393512].
DDX39A interacts with CATSPERG (BioGRID) [PMID 32393512]; CCDC13 (BioGRID) [PMID 32393512]; CCDC142 (BioGRID) [PMID 32393512]; CCDC30 (BioGRID) [PMID 32393512]; CCDC6 (BioGRID) [PMID 32393512]; CCDC62 (BioGRID) [PMID 32393512]; CCDC82 (BioGRID) [PMID 32393512]; CCNE1 (BioGRID) [PMID 32393512]; CCNE2 (BioGRID) [PMID 32393512]; CD80 (BioGRID) [PMID 32393512]; CD9 (BioGRID) [PMID 32393512]; CD99P1 (BioGRID) [PMID 32393512]; CDC37L1 (BioGRID) [PMID 32393512]; CDC5L (IntAct/BioGRID) [PMID 20467437]; CDH4 (BioGRID) [PMID 32393512]; CDK2AP2 (BioGRID) [PMID 32393512]; CDK7 (BioGRID) [PMID 32393512]; CDK9 (BioGRID) [PMID 26209609]; CDS1 (BioGRID) [PMID 32393512]; CDYL (BioGRID) [PMID 32393512]; CEBPA (BioGRID) [PMID 32393512]; CELSR1 (BioGRID) [PMID 26186194]; CELSR2 (IntAct/BioGRID) [PMID 26186194, 28514442]; CENPA (BioGRID) [PMID 32393512]; CENPBD2P (BioGRID) [PMID 32393512].
DDX39A interacts with CENPN (BioGRID) [PMID 32393512]; CEP120 (BioGRID) [PMID 32393512]; CEP126 (BioGRID) [PMID 32393512]; CEP15 (BioGRID) [PMID 32393512]; CEP19 (BioGRID) [PMID 32393512]; CEP57L1 (BioGRID) [PMID 32393512]; CEP70 (BioGRID) [PMID 32393512]; CFAP263 (BioGRID) [PMID 32393512]; CFAP300 (BioGRID) [PMID 32393512]; CFAP74 (BioGRID) [PMID 32393512]; CFTR (IntAct) [PMID 36012204]; CGB3 (BioGRID) [PMID 32393512]; CGB5 (BioGRID) [PMID 32393512]; CGB7 (BioGRID) [PMID 32393512]; CGB8 (BioGRID) [PMID 32393512]; CHAD (BioGRID) [PMID 32393512]; CHCHD4 (BioGRID) [PMID 32393512]; CHCHD5 (BioGRID) [PMID 32393512]; CHD3 (BioGRID) [PMID 28977666]; CHD4 (BioGRID) [PMID 28977666]; CHMP7 (BioGRID) [PMID 32393512]; CHTOP (IntAct/BioGRID) [PMID 30021884, 32296183]; CIB2 (BioGRID) [PMID 32393512]; CIC (BioGRID) [PMID 29844126]; CILK1 (BioGRID) [PMID 32393512].
DDX39A interacts with CILP2 (BioGRID) [PMID 32393512]; CIPC (BioGRID) [PMID 32393512]; CKMT2-AS1 (BioGRID) [PMID 32393512]; CLDN12 (BioGRID) [PMID 32393512]; CLHC1 (BioGRID) [PMID 32393512]; CMTM3 (BioGRID) [PMID 32393512]; CMTR2 (BioGRID) [PMID 32393512]; CMYA5 (BioGRID) [PMID 32393512]; CNRIP1 (BioGRID) [PMID 32393512]; COL14A1 (BioGRID) [PMID 32393512]; COL5A2 (BioGRID) [PMID 32393512]; COLQ (BioGRID) [PMID 32393512]; COMMD10 (BioGRID) [PMID 32393512]; COMMD5 (BioGRID) [PMID 32393512]; COPB2 (BioGRID) [PMID 35831314]; COPS4 (BioGRID) [PMID 32393512]; COQ10B (BioGRID) [PMID 32393512]; COQ3 (BioGRID) [PMID 32393512]; CPNE2 (BioGRID) [PMID 35831314]; CPSF6 (BioGRID) [PMID 35271311]; CR2 (BioGRID) [PMID 32393512]; CRACR2B (BioGRID) [PMID 32393512]; CRB1 (BioGRID) [PMID 32393512]; CRLF3 (BioGRID) [PMID 32393512]; CRYBG3 (BioGRID) [PMID 32393512].
DDX39A interacts with CSNK2A3 (BioGRID) [PMID 32393512]; CSTF1 (BioGRID) [PMID 32393512]; CTHRC1 (BioGRID) [PMID 32393512]; CTSK (BioGRID) [PMID 32393512]; CUL3 (BioGRID) [PMID 35563538]; CUL4A (BioGRID) [PMID 30945288, 32235678]; CUL9 (BioGRID) [PMID 33705438]; CXCL12 (BioGRID) [PMID 32393512]; CXCL16 (BioGRID) [PMID 32393512]; CXCR4 (BioGRID) [PMID 32393512]; CYB5R4 (BioGRID) [PMID 32393512]; CYP20A1 (BioGRID) [PMID 32393512]; CYP26A1 (BioGRID) [PMID 32393512]; CYP27B1 (BioGRID) [PMID 32393512]; CYP2E1 (BioGRID) [PMID 32393512]; CYP2T1P (BioGRID) [PMID 32393512]; CYP51A1 (BioGRID) [PMID 32393512]; DAAM1 (BioGRID) [PMID 32393512]; DACH2 (BioGRID) [PMID 32393512]; DACT3 (BioGRID) [PMID 32393512]; DBP (BioGRID) [PMID 32393512]; DCBLD1 (BioGRID) [PMID 32393512]; DCBLD2 (BioGRID) [PMID 32393512]; DCPS (BioGRID) [PMID 29478914]; DCST1 (BioGRID) [PMID 32393512].
DDX39A interacts with DDOST (BioGRID) [PMID 26344197]; DDRGK1 (BioGRID) [PMID 32807901]; DDX28 (BioGRID) [PMID 32393512]; DDX39B (BIND/IntAct/BioGRID) [PMID 14667819, 26344197, 32296183, 33961781]; DDX41 (IntAct) [PMID 25920683]; DEF6 (BioGRID) [PMID 32393512]; DENND2A (BioGRID) [PMID 32393512]; DENND6B (BioGRID) [PMID 32393512]; DEPTOR (BioGRID) [PMID 35216969]; DGAT2 (BioGRID) [PMID 32393512]; DGKZP1 (BioGRID) [PMID 32393512]; DIABLO (BioGRID) [PMID 32393512]; DICER1-AS1 (BioGRID) [PMID 32393512]; DIMT1 (BioGRID) [PMID 32393512]; DIRC3 (BioGRID) [PMID 32393512]; DISP2 (BioGRID) [PMID 32393512]; DMAC2 (BioGRID) [PMID 32393512]; DMAC2L (BioGRID) [PMID 32393512]; DNAAF1 (BioGRID) [PMID 32393512]; DNAAF2 (BioGRID) [PMID 32393512]; DNAH6 (BioGRID) [PMID 32393512]; DNAJB2 (BioGRID) [PMID 32393512]; DNAJC3-DT (BioGRID) [PMID 32393512]; DOT1L (BioGRID) [PMID 35850772]; DPY19L2P3 (BioGRID) [PMID 32393512].
DDX39A interacts with DPYSL3 (BioGRID) [PMID 32393512]; DUOX1 (BioGRID) [PMID 32393512]; DUS4L (BioGRID) [PMID 32393512]; DUSP11 (BioGRID) [PMID 32393512]; DXO (BioGRID) [PMID 32393512]; DYNLT2 (BioGRID) [PMID 32393512]; DYRK2 (IntAct/BioGRID) [PMID 32707033]; EAF2 (BioGRID) [PMID 32393512]; EAPP (BioGRID) [PMID 32393512]; EDA (BioGRID) [PMID 32393512]; EDIL3 (BioGRID) [PMID 32393512]; EED (BioGRID) [PMID 24457600]; EEF1AKMT3 (BioGRID) [PMID 32393512]; EEFSEC (BioGRID) [PMID 32393512]; EFL1 (BioGRID) [PMID 32393512]; EGFL8 (BioGRID) [PMID 32393512]; EGR2 (BioGRID) [PMID 32393512]; EIF3C (BioGRID) [PMID 32393512]; EIF3FP1 (BioGRID) [PMID 32393512]; EIF4A3 (IntAct) [PMID 23084401]; EIF4B (BioGRID) [PMID 26344197]; EIF6 (BioGRID) [PMID 26344197]; ELFN2 (BioGRID) [PMID 32393512]; ELOC (BioGRID) [PMID 32393512]; EMID1 (BioGRID) [PMID 32393512].
DDX39A interacts with EMILIN3 (BioGRID) [PMID 32393512]; EMX2 (BioGRID) [PMID 32393512]; ENDOD1 (BioGRID) [PMID 32393512]; ENPP7P4 (BioGRID) [PMID 32393512]; EPB41L5 (BioGRID) [PMID 32393512]; EPCIP-AS1 (BioGRID) [PMID 32393512]; EPHB1 (BioGRID) [PMID 32393512]; EPOP (BioGRID) [PMID 32393512]; ERH (IntAct/BioGRID) [PMID 20360068]; ERICH5 (BioGRID) [PMID 32393512]; ESR2 (IntAct/BioGRID) [PMID 21182203, 29509190]; ETFA (BioGRID) [PMID 26344197]; ETV4 (BioGRID) [PMID 32393512]; EXOG (BioGRID) [PMID 32393512]; EYA2 (BioGRID) [PMID 32393512]; EZH2 (BioGRID) [PMID 36517590]; F11R (BioGRID) [PMID 32393512]; F2RL1 (BioGRID) [PMID 32393512]; FAAP24 (BioGRID) [PMID 32393512]; FADS3 (BioGRID) [PMID 32393512]; FAM117B (BioGRID) [PMID 32393512]; FAM120C (BioGRID) [PMID 32393512]; FAM131B (BioGRID) [PMID 32393512]; FAM157A (BioGRID) [PMID 32393512]; FAM222B (BioGRID) [PMID 32393512].
DDX39A interacts with FAM229A (BioGRID) [PMID 32393512]; FAM234B (BioGRID) [PMID 32393512]; FAM3C (BioGRID) [PMID 32393512]; FAM43B (BioGRID) [PMID 32393512]; FAM53A (BioGRID) [PMID 32393512]; FAM72D (BioGRID) [PMID 32393512]; FAN1 (BioGRID) [PMID 32393512]; FANCD2 (BioGRID) [PMID 31180492]; FAT3 (IntAct/BioGRID) [PMID 26186194, 28514442]; FAT4 (IntAct/BioGRID) [PMID 26186194, 28514442]; FAUP1 (BioGRID) [PMID 32393512]; FBLIM1 (BioGRID) [PMID 32393512]; FBXO10 (BioGRID) [PMID 32393512]; FBXO24 (BioGRID) [PMID 32393512]; FBXO33 (BioGRID) [PMID 32393512]; FBXO42 (BioGRID) [PMID 36129980]; FBXO46 (BioGRID) [PMID 32393512]; FBXO48 (BioGRID) [PMID 32393512]; FBXO6 (BioGRID) [PMID 22268729]; FBXW7 (BioGRID) [PMID 25720964, 29346117]; FCF1 (BioGRID) [PMID 32393512]; FCHO1 (BioGRID) [PMID 32393512]; FECH (BioGRID) [PMID 32393512]; FER1L5 (BioGRID) [PMID 32393512]; FGD3 (IntAct/BioGRID) [PMID 32203420].
DDX39A interacts with FGD4 (BioGRID) [PMID 32393512]; FHL3 (BioGRID) [PMID 32393512]; FIGN (BioGRID) [PMID 32393512]; FLRT3 (BioGRID) [PMID 32393512]; FLT4 (IntAct/BioGRID) [PMID 35384245]; FN3K (BioGRID) [PMID 32393512]; FNDC10 (BioGRID) [PMID 32393512]; FNDC7 (BioGRID) [PMID 32393512]; FNTA (BioGRID) [PMID 32393512]; FOXA1 (BioGRID) [PMID 32393512]; FOXA3 (IntAct/BioGRID) [PMID 25609649]; FOXB1 (IntAct/BioGRID) [PMID 25609649]; FOXC1 (IntAct/BioGRID) [PMID 25609649]; FOXC2 (BioGRID) [PMID 32393512]; FOXE1 (IntAct/BioGRID) [PMID 25609649]; FOXG1 (IntAct/BioGRID) [PMID 25609649]; FOXH1 (IntAct/BioGRID) [PMID 25609649]; FOXI1 (IntAct/BioGRID) [PMID 25609649]; FOXI2 (IntAct/BioGRID) [PMID 25609649]; FOXI3 (BioGRID) [PMID 32393512]; FOXL1 (IntAct/BioGRID) [PMID 25609649]; FOXL2 (IntAct/BioGRID) [PMID 25609649]; FOXP4 (IntAct/BioGRID) [PMID 25609649]; FOXQ1 (IntAct/BioGRID) [PMID 25609649]; FOXS1 (IntAct/BioGRID) [PMID 25609649].
DDX39A interacts with FREM2 (BioGRID) [PMID 26186194]; FRMD6 (BioGRID) [PMID 32393512]; FUT10 (BioGRID) [PMID 32393512]; GAB2 (BioGRID) [PMID 32393512]; GAD1 (BioGRID) [PMID 32393512]; GAREM1 (BioGRID) [PMID 32393512]; GARNL3 (BioGRID) [PMID 32393512]; GBE1 (BioGRID) [PMID 32393512]; GDE1 (BioGRID) [PMID 32393512]; GDNF (BioGRID) [PMID 32393512]; GFAP (BioGRID) [PMID 32393512]; GFRA1 (BioGRID) [PMID 32393512]; GHR (BioGRID) [PMID 32393512]; GIN1 (BioGRID) [PMID 32393512]; GJA3 (BioGRID) [PMID 32393512]; GK5 (BioGRID) [PMID 32393512]; GLB1L (BioGRID) [PMID 32393512]; GLIS3 (BioGRID) [PMID 32393512]; GLYCTK (BioGRID) [PMID 32393512]; GMEB1 (BioGRID) [PMID 32393512]; GNE (BioGRID) [PMID 32393512]; GOLGA8N (BioGRID) [PMID 32393512]; GOLT1B (BioGRID) [PMID 32393512]; GPR50-AS1 (BioGRID) [PMID 32393512]; GPR89A (BioGRID) [PMID 32393512].
DDX39A interacts with GPR89B (BioGRID) [PMID 32393512]; GPRIN1 (BioGRID) [PMID 32393512]; GRAP (BioGRID) [PMID 32393512]; GSR (BioGRID) [PMID 22863883]; GSTM3 (BioGRID) [PMID 32393512]; GTF3C6 (BioGRID) [PMID 32393512]; GUCY1A2 (BioGRID) [PMID 32393512]; GZF1 (BioGRID) [PMID 32393512]; H1-1 (BioGRID) [PMID 35831314]; HAND2 (BioGRID) [PMID 32393512]; HCFC2 (BioGRID) [PMID 32393512]; HDAC11 (BioGRID) [PMID 32393512]; HDGF (BioGRID) [PMID 35831314]; HERC2 (BioGRID) [PMID 29511261]; HEXIM2 (BioGRID) [PMID 32393512]; HHIP (BioGRID) [PMID 32393512]; HIF1A (BioGRID) [PMID 27320910]; HIKESHI (BioGRID) [PMID 32393512]; HLA-DQB1 (BioGRID) [PMID 32393512]; HLA-L (BioGRID) [PMID 32393512]; HMOX2 (BioGRID) [PMID 32393512]; HNRNPCP2 (BioGRID) [PMID 32393512]; HNRNPH1P1 (BioGRID) [PMID 32393512]; HNRNPK (BioGRID) [PMID 35831314]; HNRNPL (BioGRID) [PMID 35831314].
DDX39A interacts with HNRNPLL (BioGRID) [PMID 26871637]; HNRNPU (BioGRID) [PMID 35831314]; HOXA7 (BioGRID) [PMID 32393512]; HOXB13 (BioGRID) [PMID 32393512]; HOXB2 (BioGRID) [PMID 32393512]; HOXB7 (BioGRID) [PMID 32393512]; HOXC11 (BioGRID) [PMID 32393512]; HS6ST3 (BioGRID) [PMID 32393512]; HSCB (IntAct/BioGRID) [PMID 28380382]; HSD17B1 (BioGRID) [PMID 32393512]; HSP90AB3P (BioGRID) [PMID 32393512]; HSPA8 (BioGRID) [PMID 32687490]; HSPB1 (IntAct) [PMID 32814053]; HTT (IntAct) [PMID 32814053]; HUNK (BioGRID) [PMID 32393512]; HYCC2 (BioGRID) [PMID 32393512]; ICAM3 (BioGRID) [PMID 32393512]; IER3 (BioGRID) [PMID 32393512]; IER5L (BioGRID) [PMID 32393512]; IFI16 (BioGRID) [PMID 31665637]; IFT25 (BioGRID) [PMID 32393512]; IFT74 (BioGRID) [PMID 32393512]; IL12RB2 (BioGRID) [PMID 32393512]; IL17RC (BioGRID) [PMID 32393512]; IL4R (BioGRID) [PMID 32393512].
DDX39A interacts with IL7 (BioGRID) [PMID 32393512]; ILF3 (BioGRID) [PMID 22751105, 35831314]; ING1 (BioGRID) [PMID 32393512]; INKA2 (BioGRID) [PMID 32393512]; INSIG2 (BioGRID) [PMID 32393512]; IPP (BioGRID) [PMID 32393512]; IQCN (BioGRID) [PMID 32393512]; IQGAP1 (BioGRID) [PMID 35831314]; IQSEC3 (BioGRID) [PMID 32393512]; IRAK4 (BioGRID) [PMID 32393512]; IRF1 (BioGRID) [PMID 32393512]; ISG15 (BioGRID) [PMID 33024031]; ISM1 (BioGRID) [PMID 32393512]; ISOC2 (BioGRID) [PMID 32393512]; ISY1 (BioGRID) [PMID 32393512]; ITGAL (BioGRID) [PMID 32393512]; ITGB8 (BioGRID) [PMID 32393512]; ITPKB (BioGRID) [PMID 32393512]; JADE2 (BioGRID) [PMID 32393512]; JAM2 (BioGRID) [PMID 32393512]; JAZF1 (BioGRID) [PMID 32393512]; JDP2 (BioGRID) [PMID 32393512]; JSRP1 (BioGRID) [PMID 32393512]; JUN (IntAct) [PMID 25609649]; KANK3 (BioGRID) [PMID 32393512].
DDX39A interacts with KAT14 (BioGRID) [PMID 32393512]; KAT5 (BioGRID) [PMID 32393512]; KATNBL1 (BioGRID) [PMID 32393512]; KBTBD4 (BioGRID) [PMID 32393512]; KCNA3 (BioGRID) [PMID 32393512]; KCNB2 (BioGRID) [PMID 32393512]; KCNG1 (BioGRID) [PMID 32393512]; KCNG3 (BioGRID) [PMID 32393512]; KCNH4 (BioGRID) [PMID 32393512]; KCNJ11 (BioGRID) [PMID 32393512]; KCNJ3 (BioGRID) [PMID 32393512]; KCNJ5-AS1 (BioGRID) [PMID 32393512]; KCNMB4 (BioGRID) [PMID 32393512]; KCTD10 (BioGRID) [PMID 32393512]; KCTD21 (BioGRID) [PMID 32393512]; KDSR (BioGRID) [PMID 32393512]; KGD4 (BioGRID) [PMID 32393512]; KIF5A (BioGRID) [PMID 32393512]; KLF2 (BioGRID) [PMID 32393512]; KLHL13 (BioGRID) [PMID 32393512]; KLHL14 (BioGRID) [PMID 32393512]; KLHL24 (BioGRID) [PMID 32393512]; KLHL26 (BioGRID) [PMID 32393512]; KLLN (BioGRID) [PMID 32393512]; KRT10 (BioGRID) [PMID 32393512].
DDX39A interacts with KRT18 (BioGRID) [PMID 32393512]; KRT18P15 (BioGRID) [PMID 32393512]; KRT18P31 (BioGRID) [PMID 32393512]; KRT43P (BioGRID) [PMID 32393512]; KRT8P12 (BioGRID) [PMID 32393512]; LAPTM4A (BioGRID) [PMID 32393512]; LAYN (BioGRID) [PMID 32393512]; LCA5L (BioGRID) [PMID 32393512]; LCORL (BioGRID) [PMID 32393512]; LCP1 (BioGRID) [PMID 32393512]; LDAH (BioGRID) [PMID 32393512]; LEPROTL1 (BioGRID) [PMID 32393512]; LHX1 (BioGRID) [PMID 32393512]; LIG4 (BioGRID) [PMID 32393512]; LIMCH1 (BioGRID) [PMID 32393512]; LIME1 (BioGRID) [PMID 32393512]; LIN37 (BioGRID) [PMID 32393512]; LIN52 (BioGRID) [PMID 32393512]; LIN7B (BioGRID) [PMID 32393512]; LINC00308 (BioGRID) [PMID 32393512]; LINC00311 (BioGRID) [PMID 32393512]; LINC00467 (BioGRID) [PMID 32393512]; LINC00472 (BioGRID) [PMID 32393512]; LINC00537 (BioGRID) [PMID 32393512]; LINC00649 (BioGRID) [PMID 32393512].
DDX39A interacts with LINC00938 (BioGRID) [PMID 32393512]; LINC01234 (BioGRID) [PMID 32393512]; LINC01547 (BioGRID) [PMID 32393512]; LMNB1 (BioGRID) [PMID 35831314]; LNP1 (BioGRID) [PMID 32393512]; LOX (BioGRID) [PMID 32393512]; LOXL4 (BioGRID) [PMID 32393512]; LRFN5 (BioGRID) [PMID 32393512]; LRRC27 (BioGRID) [PMID 32393512]; LRRC75B (BioGRID) [PMID 32393512]; LRRIQ3 (BioGRID) [PMID 32393512]; LRRK2 (IntAct) [PMID 31046837]; LRRTM2 (BioGRID) [PMID 32393512]; LRRTM4 (BioGRID) [PMID 32393512]; LSM3 (BioGRID) [PMID 32393512]; LSM8 (BioGRID) [PMID 35831314]; LSR (BioGRID) [PMID 32393512]; LYSMD4 (BioGRID) [PMID 32393512]; MAEL (BioGRID) [PMID 24189637]; MAFF (BioGRID) [PMID 32393512]; MAGOH (IntAct) [PMID 23084401]; MAIP1 (BioGRID) [PMID 32393512]; MALINC1 (BioGRID) [PMID 32393512]; MANEA (BioGRID) [PMID 32393512]; MAP2 (BioGRID) [PMID 32393512].
DDX39A interacts with MAPK15 (BioGRID) [PMID 32393512]; MAPKAPK5 (BioGRID) [PMID 32393512]; MARCHF2 (BioGRID) [PMID 32393512]; MARVELD2 (BioGRID) [PMID 32393512]; MATN1-AS1 (BioGRID) [PMID 32393512]; MAVS (BioGRID) [PMID 32393512]; MBD4 (BioGRID) [PMID 32393512]; MBLAC1 (BioGRID) [PMID 32393512]; MCM3AP (BioGRID) [PMID 26186194]; MCM9 (BioGRID) [PMID 32393512]; MCOLN3 (BioGRID) [PMID 32393512]; MDGA2 (BioGRID) [PMID 32393512]; MED20 (BioGRID) [PMID 32393512]; MED21 (BioGRID) [PMID 32393512]; MED29 (BioGRID) [PMID 32393512]; MED7 (BioGRID) [PMID 32393512]; METTL18 (BioGRID) [PMID 32393512]; METTL21A (BioGRID) [PMID 32393512]; METTL3 (IntAct/BioGRID) [PMID 29507755]; MEX3C (BioGRID) [PMID 32393512]; MFGE8 (BioGRID) [PMID 32393512]; MFSD1 (BioGRID) [PMID 32393512]; MFSD2B (BioGRID) [PMID 32393512]; MGAT3 (BioGRID) [PMID 32393512]; MGST2 (BioGRID) [PMID 32393512].
DDX39A interacts with MINDY4 (BioGRID) [PMID 32393512]; MIR4500HG (BioGRID) [PMID 32393512]; MIR9-1HG (BioGRID) [PMID 32393512]; MKRN3 (BioGRID) [PMID 32393512]; MMAB (BioGRID) [PMID 32393512]; MMP25 (BioGRID) [PMID 32393512]; MMRN2 (BioGRID) [PMID 32393512]; MN1 (BioGRID) [PMID 31839203]; MNS1 (BioGRID) [PMID 32393512]; MOB3B (BioGRID) [PMID 32393512]; MOB4 (BioGRID) [PMID 26344197]; MOCS3 (BioGRID) [PMID 32393512]; MPV17L2 (BioGRID) [PMID 32393512]; MR1 (BioGRID) [PMID 32393512]; MRPL22 (BioGRID) [PMID 32393512]; MRPL57 (BioGRID) [PMID 32393512]; MSL3 (BioGRID) [PMID 32393512]; MSMO1 (BioGRID) [PMID 32393512]; MSX2 (BioGRID) [PMID 32393512]; MTERF3 (BioGRID) [PMID 32393512]; MUC20 (BioGRID) [PMID 32393512]; MYB (BioGRID) [PMID 32393512]; MYC (BioGRID) [PMID 29467282]; MYCBP (BioGRID) [PMID 32393512]; MYCN (BioGRID) [PMID 35013218].
DDX39A interacts with MYG1 (BioGRID) [PMID 22863883]; MYH7B (BioGRID) [PMID 32393512]; MYL12A (BioGRID) [PMID 32393512]; MYL12B (BioGRID) [PMID 32393512]; MYO1H (BioGRID) [PMID 32393512]; NAA16 (BioGRID) [PMID 32393512]; NABP1 (BioGRID) [PMID 32393512]; NAGK (BioGRID) [PMID 22863883]; NAGS (BioGRID) [PMID 32393512]; NAP1L2 (BioGRID) [PMID 32393512]; NAPEPLD (BioGRID) [PMID 32393512]; NCBP3 (IntAct/BioGRID) [PMID 26382858, 26496610, 34079125]; NCK1 (BioGRID) [PMID 32393512]; NDN (IntAct/BioGRID) [PMID 32529326]; NDRG2 (BioGRID) [PMID 32393512]; NDUFA12 (BioGRID) [PMID 32393512]; NDUFB4 (BioGRID) [PMID 32393512]; NDUFB5 (BioGRID) [PMID 32393512]; NDUFB6 (BioGRID) [PMID 32393512]; NDUFS4 (BioGRID) [PMID 32393512]; NECAB2 (BioGRID) [PMID 32393512]; NEK10 (BioGRID) [PMID 32393512]; NEU3 (BioGRID) [PMID 32393512]; NFKB1 (IntAct) [PMID 25609649]; NFKBIZ (BioGRID) [PMID 32393512].